Organism: Homo sapiens
Source: miEAA, NPInter mature

microRNAs (12):
hsa-miR-185-3p hsa-miR-193b-3p hsa-miR-216a-3p hsa-miR-379-3p hsa-miR-4306 hsa-miR-4644 hsa-miR-551a hsa-miR-551b-5p hsa-miR-613 hsa-miR-615-3p hsa-miR-665 hsa-miR-744-3p

microRNA set: PELP1
